Kinase: JNK1/MAPK8
Species: Homo sapiens
Database: PTMsigDB
Category: kinase substrate sites curated by PhosphoSitePlus

Substrates and sites (87):
- AIMP1 (aminoacyl tRNA synthetase complex interacting multifunctional protein 1): S140
- APLP2 (amyloid beta precursor like protein 2): T736
- APP (amyloid beta precursor protein): T668
- AR (androgen receptor): S651
- ARHGAP8 (Rho GTPase activating protein 8): S455
- ATF2 (activating transcription factor 2): T69; T71; S90
- ATN1 (atrophin 1): S739
- BCL2 (BCL2 apoptosis regulator): S87; S70; T69
- BCL2L1 (BCL2 like 1): T115; S62; T47
- BCL2L11 (BCL2 like 11): S58; S44; T56
- BID (BH3 interacting domain death agonist): T59
- BMF (Bcl2 modifying factor): S74
- CDC25B (cell division cycle 25B): S103; S101
- CDC25C (cell division cycle 25C): S168
- CDK4 (cyclin dependent kinase 4): T172
- CDKN1A (cyclin dependent kinase inhibitor 1A): S98; S130; T57
- CDT1 (chromatin licensing and DNA replication factor 1): S391; T402; S411; T29; S491; T406
- CTBP1 (C-terminal binding protein 1): S422
- CTNNB1 (catenin beta 1): S37; S33; T41
- DCP1A (decapping mRNA 1A): S315
- DGCR8 (DGCR8 microprocessor complex subunit): S153
- DIABLO (diablo IAP-binding mitochondrial protein): S6; S9
- EEF1A2 (eukaryotic translation elongation factor 1 alpha 2): S358; S205
- EIF4ENIF1 (eukaryotic translation initiation factor 4E nuclear import factor 1): S513; S301; S693; S752; S587; S374
- ELAVL1 (ELAV like RNA binding protein 1): S221
- ELF4 (E74 like ETS transcription factor 4): S641
- FOXO3 (forkhead box O3): S574
- FOXO4 (forkhead box O4): T451; T455; T227; S230
- GLE1 (GLE1 RNA export mediator): S99; T102; S93; S92; S88
- GLI2 (GLI family zinc finger 2): T1546
- GNMT (glycine N-methyltransferase): S10
- GRB7 (growth factor receptor bound protein 7): S194
- HNRNPK (heterogeneous nuclear ribonucleoprotein K): S353; S216
- IRF3 (interferon regulatory factor 3): S173
- IRS1 (insulin receptor substrate 1): S312
- JUN (Jun proto-oncogene, AP-1 transcription factor subunit): T91; S73; S63; T93
- JUNB (JunB proto-oncogene, AP-1 transcription factor subunit): T102; T104
- JUND (JunD proto-oncogene, AP-1 transcription factor subunit): S100
- KRT8 (keratin 8): S74; S432
- LAT (linker for activation of T cells): T155
- LIMD1 (LIM domain containing 1): S277; S272; S421; S424
- MAPK8IP1 (mitogen-activated protein kinase 8 interacting protein 1): T205; T103
- MAPT (microtubule associated protein tau): T231; S396; S202; T181
- MARCKS (myristoylated alanine rich protein kinase C substrate): S46
- MCL1 (MCL1 apoptosis regulator, BCL2 family member): S64; S121; T163
- MYC (MYC proto-oncogene, bHLH transcription factor): S71; S62
- NCOA3 (nuclear receptor coactivator 3): S860; S543; T24; S867; S505
- NEIL1 (nei like DNA glycosylase 1): S207; S61; S306
- NFATC1 (nuclear factor of activated T cells 1): S172
- NFATC4 (nuclear factor of activated T cells 4): S217; S213
- NFE2 (nuclear factor, erythroid 2): S346; S157
- NFE2L2 (NFE2 like bZIP transcription factor 2): S408; S577; S215
- NLRP3 (NLR family pyrin domain containing 3): S198
- NOS3 (nitric oxide synthase 3): S114
- NR3C1 (nuclear receptor subfamily 3 group C member 1): S226
- NR4A1 (nuclear receptor subfamily 4 group A member 1): S95
- OSBP2 (oxysterol binding protein 2): S762; S766; S768; S763
- PIN1 (peptidylprolyl cis/trans isomerase, NIMA-interacting 1): S115
- PKM (pyruvate kinase M1/2): T365
- PPARG (peroxisome proliferator activated receptor gamma): S112
- PXN (paxillin): S178
- RARA (retinoic acid receptor alpha): S461; T181; S445
- RBM17 (RNA binding motif protein 17): S222; T71
- RPTOR (regulatory associated protein of MTOR complex 1): S696; S863; T706
- RUNX2 (RUNX family transcription factor 2): S118
- RXRA (retinoid X receptor alpha): S260
- SARM1 (sterile alpha and TIR motif containing 1): S548
- SFN (stratifin): S186
- SIRT1 (sirtuin 1): S47; S27; T530
- SIRT6 (sirtuin 6): S10
- SND1 (staphylococcal nuclease and tudor domain containing 1): T103
- SP1 (Sp1 transcription factor): T278; T739
- SREBF1 (sterol regulatory element binding transcription factor 1): S117; T81; S93
- STAT3 (signal transducer and activator of transcription 3): S727
- STAT6 (signal transducer and activator of transcription 6): S707
- STK4 (serine/threonine kinase 4): S82
- STMN2 (stathmin 2): S73
- STMN3 (stathmin 3): S60
- SYT4 (synaptotagmin 4): S135
- TAB1 (TGF-beta activated kinase 1 (MAP3K7) binding protein 1): S438
- TP53 (tumor protein p53): T81; S20
- TP63 (tumor protein p63): S51
- TWIST1 (twist family bHLH transcription factor 1): S68
- WDR62 (WD repeat domain 62): T1053
- YAP1 (Yes1 associated transcriptional regulator): T154; S317; T362
- YWHAB (tyrosine 3-monooxygenase/tryptophan 5-monooxygenase activation protein beta): S186
- YWHAZ (tyrosine 3-monooxygenase/tryptophan 5-monooxygenase activation protein zeta): S184
